Disease: ectodermal dysplasia 10A
Species: Mus musculus
Database: Alliance of Genome Resources disease annotations
Description: A hypohidrotic ectodermal dysplasia that has material basis in heterozygous mutation in the EDAR gene on chromosome 2q13.
Identifier: DOID:0111663
Synonyms: anhidrotic ectodermal dysplasia 3; autosomal dominant ectodermal dysplasia-10A; autosomal dominant ectodermal dysplasia 10A, hypohidrotic/hair/tooth type; AUTOSOMAL DOMINANT HYPOHIDROTIC ECTODERMAL DYSPLASIA; AUTOSOMAL DOMINANT HYPOHIDROTIC ECTODERMAL DYSPLASIA SYNDROME; ECTD10A
Parent terms: is a autosomal dominant disease; is a hypohidrotic ectodermal dysplasia
Evidence codes: IEA electronic annotation

Associated genes (1):
- Edar (ectodysplasin-A receptor): implicated via orthology, IEA based on EDAR (Hsa)
